Relations of Homo sapiens LRRC49 in curated interaction databases, through Pathway Commons

LRRC49 interacts with AHI1 (IntAct/BioGRID) [PMID 26638075]; AKAP1 (BioGRID) [PMID 34079125]; ASS1 (BioGRID) [PMID 33961781]; AURKAIP1 (IntAct/BioGRID) [PMID 29568061]; BTRC (BioGRID) [PMID 25900982]; CANX (IntAct/BioGRID) [PMID 29568061]; CCDC14 (BioGRID) [PMID 34079125]; CDK5RAP2 (BioGRID) [PMID 34079125]; CENPJ (IntAct/BioGRID) [PMID 26638075]; CEP104 (IntAct/BioGRID) [PMID 26638075]; CEP120 (IntAct/BioGRID) [PMID 26638075]; CEP128 (IntAct/BioGRID) [PMID 26638075]; CEP135 (IntAct/BioGRID) [PMID 26638075, 34079125]; CEP162 (IntAct/BioGRID) [PMID 26638075]; CEP290 (IntAct/BioGRID) [PMID 26638075]; CEP44 (IntAct/BioGRID) [PMID 26638075]; CEP63 (IntAct/BioGRID) [PMID 26638075]; CNTROB (IntAct/BioGRID) [PMID 26638075]; CSTPP1 (IntAct/BioGRID) [PMID 26186194, 28514442, 33961781]; CTNNA1 (BioGRID) [PMID 34079125]; CYP2C9 (BioGRID) [PMID 34079125]; DHFR2 (BioGRID) [PMID 34079125]; DIABLO (BioGRID) [PMID 32877691]; DIRAS3 (BioGRID) [PMID 34079125]; DNM1L (BioGRID) [PMID 32877691].
LRRC49 interacts with DYNC1I2 (BioGRID) [PMID 34079125]; DYRK2 (IntAct) [PMID 32707033]; EEA1 (IntAct/BioGRID) [PMID 29568061]; EIF3F (IntAct/BioGRID) [PMID 26186194, 28514442, 33961781]; EIF6 (BioGRID) [PMID 34079125]; EPHA3 (IntAct/BioGRID) [PMID 35384245]; EPHA8 (IntAct/BioGRID) [PMID 35384245]; ERGIC1 (BioGRID) [PMID 34079125]; EXD2 (BioGRID) [PMID 32877691]; FKBP8 (BioGRID) [PMID 32877691]; FLOT1 (BioGRID) [PMID 34079125]; GNB2 (BioGRID) [PMID 37689310]; GOLGA2 (IntAct/BioGRID) [PMID 29568061]; GSK3B (IntAct/BioGRID) [PMID 29568061]; HAX1 (BioGRID) [PMID 32877691]; HDAC1 (BioGRID) [PMID 34709266]; HK1 (IntAct/BioGRID) [PMID 29568061]; HNF1A (BIND) [PMID 14988562]; IMPDH2 (BioGRID) [PMID 34079125]; INSR (IntAct/BioGRID) [PMID 35384245]; INSRR (IntAct/BioGRID) [PMID 35384245]; IVD (BioGRID) [PMID 33961781]; KDM1A (BioGRID) [PMID 34709266]; KIAA0753 (IntAct/BioGRID) [PMID 26638075]; KRT18 (BioGRID) [PMID 34079125].
LRRC49 interacts with KRT8 (BioGRID) [PMID 34079125]; LAMTOR1 (BioGRID) [PMID 34079125]; LMAN1 (BioGRID) [PMID 34079125]; LTN1 (BioGRID) [PMID 29540532]; MFN2 (BioGRID) [PMID 32877691]; MIB1 (BioGRID) [PMID 31462741]; MKS1 (IntAct/BioGRID) [PMID 26638075]; MOB1A (BioGRID) [PMID 37536630]; MOB2 (BioGRID) [PMID 37536630]; MOB4 (BioGRID) [PMID 37536630]; MST1R (IntAct/BioGRID) [PMID 35384245]; MTX2 (BioGRID) [PMID 32877691]; MYO6 (IntAct/BioGRID) [PMID 29467281]; NDC80 (BioGRID) [PMID 34079125]; NEFM (BioGRID) [PMID 34079125]; NICN1 (IntAct/BioGRID) [PMID 28514442, 33961781]; NTRK1 (IntAct/BioGRID) [PMID 25921289, 35384245]; NUP155 (BioGRID) [PMID 34079125]; OCIAD1 (BioGRID) [PMID 32877691]; ODF2 (IntAct/BioGRID) [PMID 26638075]; ONECUT1 (BIND) [PMID 14988562]; OPA1 (BioGRID) [PMID 32877691]; PCM1 (IntAct/BioGRID) [PMID 26638075, 28514442, 33961781, 34079125]; PHF21A (BioGRID) [PMID 34709266]; POLR1E (BioGRID) [PMID 34079125].
LRRC49 interacts with POLR2C (BioGRID) [PMID 34079125]; PRKAR2B (BioGRID) [PMID 33961781]; PRKN (BioGRID) [PMID 35256949]; PRPF8 (BioGRID) [PMID 34079125]; PXN (BioGRID) [PMID 34079125]; RAB2A (BioGRID) [PMID 34079125]; RCOR1 (BioGRID) [PMID 34709266]; RET (BioGRID) [PMID 26638075, 28514442, 33961781, 34079125]; RHOH (BioGRID) [PMID 31871319]; RHOT2 (BioGRID) [PMID 32877691]; RMDN3 (BioGRID) [PMID 32877691]; ROR2 (IntAct/BioGRID) [PMID 35384245]; ROS1 (IntAct/BioGRID) [PMID 35384245]; SAMM50 (BioGRID) [PMID 32877691]; SANBR (IntAct/BioGRID) [PMID 28514442, 33961781]; SASS6 (IntAct/BioGRID) [PMID 26638075, 34079125]; SMG8 (IntAct/BioGRID) [PMID 28514442, 33961781]; SNAP29 (BioGRID) [PMID 33961781]; SPATA1 (IntAct/BioGRID) [PMID 28514442]; SPICE1 (IntAct/BioGRID) [PMID 26638075]; SSX2IP (IntAct/BioGRID) [PMID 26638075]; STAT3 (IntAct/BioGRID) [PMID 35140242]; STIL (IntAct/BioGRID) [PMID 26638075, 34079125]; STYK1 (IntAct/BioGRID) [PMID 35384245]; SUGT1 (IntAct) [PMID 25036637].
LRRC49 interacts with TBC1D19 (IntAct/BioGRID) [PMID 28514442, 33961781]; TMOD1 (BioGRID) [PMID 34079125]; TPGS1 (IntAct/BioGRID) [PMID 28514442, 33961781]; TPGS2 (IntAct/BioGRID) [PMID 28514442, 33961781]; TTLL1 (IntAct/BioGRID) [PMID 26186194, 28514442, 33961781].
LRRC49 is in a complex with NICN1 (IntAct) [PMID 14681455, 17499049, 34782749, 35357568]; TPGS1 (IntAct) [PMID 14681455, 17499049, 34782749, 35357568]; TPGS2 (IntAct) [PMID 14681455, 17499049, 34782749, 35357568]; TTLL1 (IntAct) [PMID 14681455, 17499049, 34782749, 35357568].